Curated gene-disease associations, DisGeNET
Organism: Homo sapiens

POLYCYSTIC LIVER DISEASE 3 WITH OR WITHOUT KIDNEY CYSTS: ALG8
POLYCYSTIC LIVER DISEASE 4 WITH OR WITHOUT KIDNEY CYSTS: LRP5
POLYDACTYLY, POSTAXIAL, TYPE A6: ZNF141
POLYDACTYLY, POSTAXIAL, TYPE A7: IQCE
POLYDACTYLY, POSTAXIAL, TYPE A8: GLI1
POLYDACTYLY, PREAXIAL II (disorder): LMBR1, SHH
POLYENDOCRINE-POLYNEUROPATHY SYNDROME: DMXL2
POLYGLUCOSAN BODY MYOPATHY 1 WITH OR WITHOUT IMMUNODEFICIENCY: RBCK1, RNF31
POLYGLUCOSAN BODY MYOPATHY 2: GYG1
POLYMICROGYRIA, BILATERAL FRONTOPARIETAL: ADGRG1
POLYMICROGYRIA, BILATERAL PERISYLVIAN, AUTOSOMAL RECESSIVE: ADGRG1
POLYMICROGYRIA, BILATERAL TEMPOROOCCIPITAL: FIG4
POLYMICROGYRIA, PERISYLVIAN, WITH CEREBELLAR HYPOPLASIA AND ARTHROGRYPOSIS: PI4KA
POLYPOSIS SYNDROME, HEREDITARY MIXED, 1: GREM1, BMPR1A
PONTOCEREBELLAR HYPOPLASIA TYPE 3 (disorder): PCLO
PONTOCEREBELLAR HYPOPLASIA TYPE 4 (disorder): TSEN54
PONTOCEREBELLAR HYPOPLASIA, TYPE 10: CLP1
PONTOCEREBELLAR HYPOPLASIA, TYPE 11: TBC1D23
PONTOCEREBELLAR HYPOPLASIA, TYPE 12: COASY
PONTOCEREBELLAR HYPOPLASIA, TYPE 1B: EXOSC3
PONTOCEREBELLAR HYPOPLASIA, TYPE 1C: EXOSC8
PONTOCEREBELLAR HYPOPLASIA, TYPE 1D: EXOSC9
PONTOCEREBELLAR HYPOPLASIA, TYPE 2D: SEPSECS
PONTOCEREBELLAR HYPOPLASIA, TYPE 2E: VPS53
PONTOCEREBELLAR HYPOPLASIA, TYPE 2F: TSEN15
PONTOCEREBELLAR HYPOPLASIA, TYPE 9: AMPD2
POPLITEAL PTERYGIUM SYNDROME, LETHAL TYPE: RIPK4
PORENCEPHALY 2: COL4A2
PORENCEPHALY, FAMILIAL: COL4A1, COL4A2
POROKERATOSIS 7, MULTIPLE TYPES: MVD
POROKERATOSIS 8, DISSEMINATED SUPERFICIAL ACTINIC TYPE: SLC17A9
POROKERATOSIS 9, MULTIPLE TYPES: FDPS
POROKERATOSIS, DISSEMINATED SUPERFICIAL ACTINIC, 1: MVK
PORTAL HYPERTENSION, NONCIRRHOTIC: DGUOK
POSTAXIAL POLYDACTYLY, TYPE B: GLI3, CCND2, FAM92A
POSTERIOR COLUMN ATAXIA WITH RETINITIS PIGMENTOSA: FLVCR1
PRECOCIOUS PUBERTY, CENTRAL, 1: KISS1R
PRECOCIOUS PUBERTY, CENTRAL, 2: MKRN3
PREECLAMPSIA/ECLAMPSIA 5: CORIN
PREGNANCY LOSS, RECURRENT, SUSCEPTIBILITY TO, 1: F5
